GO term: corticotropin-releasing hormone receptor 1 binding
Species: Bos taurus
Database: Gene Ontology annotations
Description: Binding to a corticotropin-releasing hormone receptor 1 (CRHR1). CRHR1 is the major subtype in the pituitary corticotroph, and mediates the stimulatory actions of corticotropin-releasing hormone on corticotropin hormone secretion. CRHR1 are also located in cortical areas of the brain, cerebellum and limbic system.
Identifier: GO:0051430
Synonyms: CRHR1 binding; type 1 corticotropin releasing factor receptor binding; type 1 corticotropin-releasing factor receptor binding
Parent terms: is a corticotropin-releasing hormone receptor binding
Aspect: molecular function
Evidence codes: IBA biological aspect of ancestor

Genes annotated directly (2):
- CRH (corticotropin releasing hormone): enables, IBA
- GNAO1 (G protein subunit alpha o1): enables, IBA
